Organism: Homo sapiens
Source: Harmonizome dataset GO Cellular Component Annotations 2015 (part 1 of 3)
Set type: cellular component

Genes (7372):
ANXA3 PARN TCF7L1 KLHDC3 SLC11A1 ZC3HC1 RPS14 MORC2 IMP3 BCL2 CD36 POSTN FUT1 SETD1A CFAP68 ODF2L IRAG2 LSM10 ARPC1B TTK ALPK2 NOVA1 ALDH3A2 KRTAP21-2 MAGT1
SOX6 PTGER3 DPPA2 STAT5B CHCHD6 MRPL52 IFT56 ECHS1 TERF1 CDCA2 G6PD ETFDH DMAP1 SLC25A10 CEP170 SHOX2 LURAP1 PROCR ST6GAL1 IRF2BP1 OPTN RAB11B ACSS1 DIMT1 KHSRP
B4GALT1 ANAPC11 GPX1 GNS CYP11B2 VCX CES3 PKD2 ZNF496 HAUS8 BET1 H2BC5 MIS12 KDELR2 MEOX2 PIGG HRAS CAPRIN2 IVNS1ABP XPOT RPS15 DHX38 IQGAP1 ALG6 SPECC1L
HAUS5 JPH1 IFT43 NDC1 CBX5 MTCH1 NDUFA7 CSTPP1 PEX5L ACTR8 C1GALT1C1 PSMA5 KRTAP21-1 CANT1 PSRC1 AHNAK GNAI1 SBDS FGF18 PIP4P1 SETMAR DNAJB6 PDIK1L LRWD1 PRAF2
ATP2C1 SNRPE ALDH2 ZBTB18 KDM7A RPA4 HOXA9 THRB TMEM214 KRTAP10-8 GEN1 CRLS1 RAP1GAP2 TSC1 ARHGAP6 IFT140 UBR4 TGIF1 GLE1 GALNT6 SH3GL1 CNGA2 MTG1 MAPKAPK5 CCT7
CEP57L1 ST6GALNAC2 RAP2A HSPA2 KIF2B CALR3 ROMO1 WWTR1 NDUFB11 RMDN1 BBS9 MYL1 DNM2 CLPP CHAMP1 NOLC1 ARSK DCTN4 SENP6 RYR2 NDUFS3 CD2AP ATG9A CAMK2N2 SDCBP
TMED10 ZNF263 CLN6 ST3GAL4 RILP HNRNPR TAF1B HGS RBFOX1 KRTAP20-3 SHISA2 HEY2 MKI67 SUV39H1 IPO7 KIF13A FBXL3 SCAMP5 SYNE3 COL28A1 THAP2 TAOK2 POP7 PSMD9 COPS2
DNAH3 NUP62CL DIO1 MTDH LMNTD1 NEURL4 URB2 ZBTB14 NDUFB6 DUSP11 EMC10 WDR82 UQCR11 KDM4B ZHX3 LAMTOR3 HELLS KLHL7 NAV1 BRIP1 MTCL1 FSTL3 CCNE1 RPL19 SHROOM4
PGAM5 PHF13 IMMP1L LARP1 TTC3 ZPR1 ZNF473 CENPL CHST3 STRAP PHLDA1 KRT76 SATB2 RNPC3 NFS1 RAB14 MAK16 VTI1A SGMS2 MMAB RPL26 GLMP PIGP ARID2 CFTR
MTCH2 WDR83 MRPL51 CNTLN TCERG1 INO80E SLU7 HSD3B2 VWA5A MUC15 FOXN2 SLC17A8 NAXE DNAJA3 NOS1AP RAB15 FXR2 SPART BNC2 TEX14 DHRS7C ST8SIA5 VPS54 ACTC1 KAT2B
PRDX3 B4GALNT3 ESCO1 PMS1 CERKL SOX10 BUB1B ST8SIA1 AKT3 GABARAP OTOF CUL2 KRTAP3-2 MYO3B CAND1 RNF144A VCX3A SNN WDR11 TOR2A DNHD1 HSPB7 REEP4 AQP6 CDCA5
THOC1 YWHAE AKT1S1 MYL12B COPS6 DRD1 VPS53 TTLL3 MRS2 MRPS26 ILF3 RNF121 ARL8B LIN28B IWS1 RANBP2 SIAH2 TBL1XR1 POLR3C SERP2 MIS18BP1 DNAH14 KGD4 RANBP3 FKBP6
GNL2 SP1 MLPH RPL13 EMC1 RPLP0 CSGALNACT1 GAS2L3 PRP4K STX8 CFAP45 GALNT5 GRPEL2 ACAT2 CNIH1 SGSH RFC4 INA SLC9A8 WAC PTBP1 NIT2 AK9 CHAC1 GRM6
HCFC1 ZBTB48 TMEM129 MGAT4C RBBP8 IQSEC2 FABP5 SMNDC1 SMAGP MED21 GNG12 RPS6KA2 GRIA3 IFT25 HIP1 KRTAP4-2 AGRN TAF3 TCP11L1 MCM5 CARF PRKD3 IL17RD SNRNP40 LSM5
DHRS4 POLRMT CYP1A2 SEC22A MRPL37 PRKRIP1 CCDC85B SNCB PIGB F9 ELOA FAM20B LYAR NPM3 ABCA2 SMAD5 CLNS1A ADK DHCR24 KIF26B GSN NUF2 SLC25A34 POLR3B PIGV
EMP2 L2HGDH GEMIN6 PEX11B HMGCL MEAK7 DYNC2I2 ARID4B POLD2 HEMGN PHTF1 UTP20 B3GLCT GORAB SEL1L3 MTIF2 SRSF5 HMOX1 RHO FTCD PTPN14 ACTL6A IFT20 STX10 ORC1
GBA2 BRCA1 WRAP53 RRAGC PPP2R5C CIAPIN1 PPP1R42 PPP4R3B PWWP2B PSMC2 HLA-DMB KRTAP11-1 MT-CO2 CYP4B1 CTDNEP1 LIMA1 SYPL2 RABGAP1 MTUS2 SLC25A23 ERI3 FAN1 TAF8 BCLAF1 MUC16
SEZ6L2 RNF34 RFT1 B4GALNT4 TBC1D20 PDIA6 SLC9A6 RBM28 NKX2-2 KDM5D MYADM AGPAT1 TEKT3 CEP68 KIF26A MYL6 SYT4 PPP6R3 MRPL1 ZRANB3 ARL3 SENP3 FBF1 PKP4 RFC5
PLA2G2A RILPL2 ATF1 NR5A2 PLA1A KPNA7 BCORL1 SOAT1 KLF1 MIEF1 POU4F1 KRTAP10-7 DVL1 TTYH1 SLC25A28 B3GNT3 SAP30L OXA1L KRT74 BABAM1 B3GNT4 SOX13 NELFCD RARS2 PRIM1
NCAN DTNBP1 PIGF TPCN1 GCNT4 REXO4 CYP4F2 SFXN2 NDUFS2 MAPK8IP3 AP2S1 CYP3A43 SREBF1 GABPB1 DDX41 ANXA13 NPC1L1 AP1M1 CHST4 MCM6 ARL6IP5 PCBD1 FDX1 MACF1 UQCRB
MED22 STEAP4 MZT1 SLC38A9 DEFA3 ZBED4 KIF7 HSPG2 TAP2 LAMP1 GARIN2 SPATA2 GCNT1 NSDHL MYL9 TASOR2 ABCA12 NUP37 ACSL5 RMDN3 KAT7 TAB2 CEP55 RTN2 SLC25A51
PRKAG2 HOMEZ BPTF MIXL1 MTHFD2L ECE2 FBXW11 POLR3H COL4A1 B9D2 KLHL21 SHISA5 FOXK2 RRM1 NSUN2 ANTXR2 WDR13 UBE2U COX8A PLA2G4F ABCF2 CYTH1 OSBPL11 MAGED1 NEFH
NR5A1 PSME1 RBBP7 KRTAP13-1 LEF1 MUC4 LAMP5 COX4I2 HAX1 IDH3G TUBGCP4 COG1 ME3 GOLGA4 CANX AAGAB PSMB10 KLHL14 H2BC3 SLC39A4 TLE2 ANP32B MRPL32 RBM8A PDPK1
CENPU HLA-G DPP4 CHTF18 RPA2 WNT7B NUP188 LSM7 AGPAT4 VPS72 MYH7B EID1 SHPRH LDLRAD4 EFHC1 UQCRC2 SDC2 PIGO XPC TLK2 SSH1 BGN PCSK4 ORC5 KDM4C
STAM CEPT1 NGFR NDUFV2 ERF ABCA3 RPS2 IFT88 SYT17 MARS2 PRIM2 LRIF1 TOR1AIP2 SLC2A4 MEF2A RUVBL1 S100A3 FITM1 B3GALT6 FN1 TNKS TSEN15 GYS2 PCSK6 BHLHE40
IRF7 CD1A MEAF6 IFT27 PDE12 SON RPL28 KANSL2 NPAP1 KERA ALB MYC KDSR NR1D1 HOXC5 GGCX DNTTIP2 HNRNPU TNFRSF1A SNX24 PRPF3 MYL4 PCNA ADAMTS13 CCDC28B
EDEM3 FLNA TKT KLHL8 INPP5K CYP4Z1 BAHD1 BOD1 YKT6 UXT HOOK3 KIF16B MINDY1 MAPK9 DGKH SLC25A24 TAF6 VEGFA ST6GALNAC4 CYP3A4 PYGO1 CHID1 CENPO RHBDD1 RGS3
IFITM3 PRELP APOE PLD6 SYN3 ZDHHC13 GIMAP8 NRIP1 CILK1 APOBEC3F HCFC1R1 POLR1B HNRNPC OAT DDX5 PEX5 ZEB1 BRCA2 PTPMT1 RNF5 WFS1 GTF2B BARD1 MED18 CDC7
GPR161 CDKN2AIP BASP1 HSPA6 KRTAP5-11 SEC61A2 ACLY SLC2A9 MAPKAPK3 ARMCX3 HAUS7 CABP1 ZFYVE26 CCDC124 CKAP2L EHMT1 HK1 FUT9 MITD1 RRN3 POMK SNAPC2 MRPL30 AGO1 SERAC1
MAPK11 CRABP2 CHMP7 RBL1 PECAM1 SH3PXD2B TRERF1 FHL2 KRTAP4-6 UBR5 SUFU POU6F1 ATP2A3 MBD3L1 ERMARD NRF1 ZNF641 KIF27 CHST10 XPO5 VAMP3 SGO2 FBLIM1 MAVS SARDH
CENPN KRTAP5-4 TMLHE MBD3 AHR RNF7 MYL6B BCL3 PPP2CB MAPRE1 NF2 KLHL22 ARPC5L MAP2K1 NECAP1 DDX24 TAB3 RRAGB INPP5E RITA1 PYHIN1 UGT2B11 COX6A2 IL37 TRAF2
NAV2 CPSF3 NUP43 MT-ND6 HES5 PNISR SNF8 KRT16 MED13 DCAF17 MPC1 ACER2 DYSF TMEM176B RNASEH2B REXO1 HSBP1 MT-ND3 GBP2 POLR1C CA5B MAP7 POGLUT2 SCGB3A2 ZBTB7B
AP3D1 GPRC5A TGFB1 GTF2F2 SYT12 MARCO POP1 SKA2 SLC25A26 COX11 LY96 UBB OSTM1 NDUFB4 RARG ERCC3 EML6 PGM5 STRC HHATL ACACB APOL2 CENPQ COX17 TUBAL3
RAB40C RRM2B MT-ND4 CTC1 BCAS3 GDAP1 SLC2A8 ALG3 ZMYND11 TCIRG1 BIRC5 PLSCR3 SKAP2 AIFM2 MED31 KAT6B CHST7 WDHD1 SEC24D MMGT1 KEAP1 HYOU1 SORL1 UBN2 CCHCR1
FKBP5 UBXN1 NUP85 PAX4 SLC25A22 PSME2 SDR16C5 PTGFRN CPSF7 PPARGC1A RCN3 CYTH4 HAUS2 NSMCE1 GEMIN4 SLC35B4 METTL14 GPER1 NUP210 SENP2 CBLIF KIDINS220 GOLGA7 TELO2 RAD51B
FGB PSKH1 BOK TAPBP MSH3 FAM169A HMGCS1 MYOD1 AGPAT2 CNPY3 GLG1 ANKRD26 INPP5B ATG4D MFN1 SIN3B TSHZ3 SRSF4 MYH15 BRSK1 GPKOW TSEN2 SMARCC1 ADAMTSL1 KRTAP3-1
AURKA THNSL1 POLR2F PUM2 UIMC1 NCOA2 SPIRE2 CELSR1 ABCG2 NLE1 GEMIN2 DNAJC15 PTPA GRAP2 BCAP29 GNAQ DPF2 RAD9B ST3GAL1 TMX1 GPSM1 PFKFB3 DBN1 DYNC1H1 COQ10B
WIPI1 PHF6 PPP3CB TMED5 HBEGF FLAD1 PPIL3 NOTCH4 PIGY PHF10 MCTS1 SYCN SLC17A5 STOX1 ALDH7A1 PHAX SYT8 CEP97 MGAT3 FKBP15 FMN1 ZNF512 MORF4L2 CHERP RAB29
STS ARFIP2 SYCP2 MAGOH CSTF1 RTF1 AURKB PIGS GATAD2B HYLS1 EMD ATP6V0A4 ST6GALNAC6 ANXA6 HDAC4 COX7A2 CDV3 UGT1A3 CAPZA3 ZBTB25 GMEB2 XXYLT1 ZNF592 DEDD2 SLC30A8
NDUFS8 HNF1A SCG3 KIF5B GASK1B SLC25A39 RPLP1 ILDR2 TMEM163 MRPL21 NUTF2 CSE1L DEFA4 THAP1 RAP2C RAB3A SLC33A1 PHF8 CCDC8 LEPROT YBEY DACH1 SIRT2 B3GALT1 TBC1D4
UGT2B4 CYLC2 SCML2 RIF1 CUL4B ARID5B ORC4 PHF5A APOOL OSBPL8 ARL6IP4 HSD17B10 RAB5B USP7 CISD1 CERT1 FUT5 STAU1 NFYB RPRD1B WLS HUS1B PHF7 DYNC1LI1 SH3BGRL2
PRKCB CYTH3 LYN TFAM SRP72 RPL30 CRBN HYAL2 CYP2C8 KATNB1 BCKDHB PIK3R4 TMOD1 HAUS4 DPY30 PDLIM7 RBX1 FBL DTL ZFYVE9 CYP2A7 SUCO CREB3L2 MEI4 COL6A1
TEK SPMIP6 PRKAB2 EIF2D NELL1 ABLIM3 ZDHHC21 EVA1A CDKN1A HOXA13 KRTAP20-2 MRPS23 PLP2 SYTL4 RBSN TOX4 COA7 RBM19 KPNA4 BIRC7 BCKDK CARD8 GATA3 YIPF5 CPT2
GIP FMO4 NELFA INTS7 CECR2 TRIM29 THRA SRRT PPP3R1 SFMBT1 FIBP TBX5 TGFB3 SIX2 RPL23A MAF1 COLEC12 RRP9 ID1 PSMB1 SV2B TCF3 MYL2 RAB13 DDB1
RHOQ DRD2 SALL2 MRPL12 CCDC13 RASSF1 PUF60 AP2M1 FYN MAPK12 MAD1L1 RHOT1 TLR6 RGS2 CLTA PARP3 PGR TTC8 E2F6 SPACA1 OTC NDUFA9 IFT80 GTF2I ARL2
SERGEF BCAR1 MAP6D1 TMEM38B ICMT ESR1 DNPH1 PANX1 NOP56 H3-5 HINFP MT-ND4L LARGE1 COX6B1 ALMS1 MYO15A DHX30 NACC1 MBOAT7 KRT8 FUBP1 COPS5 INIP MLF1 HSD17B7
DROSHA SF3B1 CWC15 MDC1 PDK3 B3GNT6 SIX5 MT-CYB SEPTIN2 CHEK2 DNAJC13 PPARD FOXO1 SRRM1 MYOM1 ATAD1 DNAL4 EOGT BANF1 TMF1 RAB40B GNL3 RNF212 MRPL13 JMJD1C
HLA-DPB1 ATN1 RBM27 PDGFB OLR1 RAD1 TBC1D30 RFWD3 HAND1 CD63 CEP43 PSMB9 EIF1AD DAPK2 STT3A GOLT1A CCDC86 WDR77 ELP3 CCDC141 PLPP7 CCT5 COX16 NUDCD1 M6PR
UGT3A1 FUT3 HDAC5 SMPD4 MRPS31 ETFBKMT ELP1 BCHE PDE2A MTUS1 TXNDC2 ETV4 GET1 SWI5 SLC50A1 SLX4 PDXK GHRL TNNT2 EIF4A3 ESYT2 SLC18A2 CHPF ELP4 CPTP
KHDRBS1 COL13A1 RNF170 ATP2A1 MAP3K5 SNX3 PRPH RPL10A ZW10 SORD BCS1L KNCN DPY19L3 COL26A1 LAMP2 ANTXR1 DACT1 BSCL2 RCN2 MRPS27 CHCHD1 MED27 ADA DDX3X GTPBP4
COL14A1 CLTB ATP6V0C ATP5MC1 ELF1 PNN DUT CERS6 NDUFA12 SLC9A1 UBE2T AQP2 LRIT3 SLC25A11 DHODH CBX7 SH3D19 CYP4F3 YBX2 BET1L NAPG BCL2A1 CWC22 CCNT1 ABO
GINS1 ATXN3 POLR3G ACR KIF1A PSMD3 ANO5 GPLD1 TM6SF2 COX6A1 ATRIP ANAPC16 KRTAP5-6 KIF13B BFAR PITPNC1 RGS20 CH25H NDUFB2 CCT8 KRTAP19-5 PPIH VOPP1 NDUFV3 FRY
GTSE1 RPS6KA1 SOX4 EML2 GLIPR2 CYP4V2 HSD11B1 LIG4 FKBP10 ATP5F1E NAT8 SHANK2 ERCC8 RNF2 HOXA2 FNIP2 FAM50A RNASEL OSBPL5 VRK2 WDR36 RPF1 ST3GAL2 JUN RNPS1
MYOM2 HNRNPAB SLC51A HACD1 MYL3 TRPS1 SLC2A4RG ALDH18A1 ERBB2 MAP7D3 MTG2 RSF1 MR1 RPL31 FBXO5 ENPP1 PABPC5 HP SYCE2 PHC2 NOS3 KCNJ11 NCALD AWAT2 TAF9B
ATR PPP2CA INCENP PPARG API5 H1-0 TOM1L1 KLHL20 MARCHF2 KMT2B MED25 CNEP1R1 RBM12 PTGIS IGF2 GLB1 RAD23B LSM11 SEC31A COLGALT1 DCAF13 NUBP2 LETMD1 CLSPN VPS18
TMOD2 ARPP19 HMBOX1 HDAC6 SCAF4 RPL10L CFAP20 KRT86 NDFIP2 PITX1 PRODH2 NAPA VCP DCAF11 DDIT3 P3H3 MRPL49 GPATCH1 ETS2 LANCL2 MBD6 PITX2 FLVCR1 P4HA3 SUCLG1
ZC3H15 XPO1 TBL1Y NDUFS1 SLC18A3 BRD4 MYH1 USP36 GOLPH3L KRTAP13-3 CPEB1 LRCH4 CENPH FANCC DEFA6 THEM4 SHOC2 ABCC4 DHX9 HLA-E NIBAN2 RCC1 ORC6 CYP2C18 RAB8B
RPP30 JKAMP SLC22A17 SKA3 TP53BP1 RARS1 COX5A PYCARD CROT GPX7 NAIP CHEK1 FAM76B MYH14 GTF3A UBXN7 NDUFA1 DNA2 RHOB GAL3ST4 NPHP4 MX2 PORCN GPAT2 GAS6
SCAF11 PPIL1 NDE1 USO1 SIRT7 EZR STX12 NLRX1 PPP1CB SDCCAG8 SLC33A2 SURF2 SUGP1 JMJD6 DNALI1 MLIP MRPL15 FADS2 LYRM4 FMN2 SCARB2 SEC61G AKT1 MLLT3 CEBPB
TNNI1 MRPL55 FUS CLPX KRTAP16-1 KRT1 VEZT DYNLL1 MFF SYNE1 ITPRID2 SREK1 MYO6 FAAP24 SMC1B PCGF3 RSRC1 GNPAT NR2C1 NASP RPS6KA5 NDEL1 ETV6 GCAT ETNK1
FYRD1 H1-2 CLTCL1 PSTPIP1 DISP3 NABP1 CEP164 MAPK7 SLMAP DNAJB14 UPF2 MRE11 POLA2 MMD HS3ST1 NOSIP CDCA7 ATP11C DAPK3 ATF6 ZG16 NSMCE4A POLR2E GUCY2F FBXW7
B4GALNT2 SERPINF2 DDX47 FBXL7 RAB43 DMPK CUBN CEP44 LEMD3 COPG1 SCGN RARA TCF7 MYCN RAI14 GGN SPTLC2 PDPR UAP1 PITRM1 RUNX2 RPS24 SIM2 WDR1 CAPZB
CCT6A SNRPA TUBGCP3 JUNB SEPTIN9 UGT1A5 NOAZFP HJURP KRTAP27-1 GATA1 CAMKV HUS1 SLC26A11 ELOC LAMTOR5 TPST2 RBBP6 CEP126 UPK3A DGAT2 GINS2 GRWD1 EIF4ENIF1 DIABLO IRF3
FGFR4 SNAP29 MRPL36 ADARB1 SRSF1 UBIAD1 XPO4 FIS1 CEBPG IFFO2 CYP4F11 PARK7 KRT14 ATPAF2 GALNS SLC25A43 MYT1 TCOF1 HP1BP3 SAE1 HSPA8 SLC30A1 DMTF1 ESD ANO2
GABARAPL1 ACSM3 CASP6 TMEM74 NR4A1 ZNHIT1 HTATIP2 GCK SEPTIN11 SNX2 CCNB1 ZNF365 EDNRA TCF12 CD68 MVB12B SLC35B1 NUMA1 MSL1 CHST9 LUC7L2 COPB2 CHML DIAPH2 LRP6
SLC45A2 FHL3 KIFC1 GTF2F1 FKBP14 PSMB5 EIF3B AIFM3 HNRNPH2 PRKCSH GDAP2 ANKRD17 TENT4B DPYSL2 CYTIP CLMP THAP7 MZT2A KRTAP2-1 POLR2C EPC2 NEK1 CERS5 CPT1B ABL1
PCSK1 EFTUD2 MDN1 ERN2 CYP7A1 SPAG5 SMC6 DDX50 IPPK ATP6V1G2 UCP2 TNNI2 THOC5 HSD17B1 ZP3 RBM3 C2CD5 KRT28 PAF1 PTPN23 JARID2 MRPL35 SF3B3 ACADS DNAH5
DSN1 TST ARFGAP3 CENPM BFSP2 DDHD2 ASF1B B3GNT5 RPS4Y1 ARFGEF3 RGP1 SUV39H2 SKIC3 CHPF2 TPT1 SLC44A2 GARS1 FBXO3 TUBA1B WDR18 ECD KARS1 FKBP2 JDP2 CPAP
SMUG1 ATF5 IVD CSTB MYO9A SMCP DLGAP5 NXT1 LRIT1 CEP135 MON2 ANP32E YWHAB SUGT1 ATP6V1G3 RPS19 ZNF322 TMUB1 NR2E1 EQTN DDX19B PARM1 TEX11 MT-ND5 NOC2L
NOP58 ESPN FAM110C LNPK HIBCH KATNA1 MOGAT2 VPS37B GLS2 HMGN2 UMOD GPAT4 GORASP2 SLC29A3 LAMTOR2 STRN3 POU4F3 RTCA NOL4L OSTC A2M FYTTD1 ANKRD11 PSMA2 COL9A2
ERP29 FARS2 EVC HDGFL3 SLC37A4 H2AB1 MRPL3 RBMXL1 MYB ODAD2 IRAK4 KRT20 STX16 NSMCE3 BLM BLMH LPIN1 KDM2A P4HB NPM1 ADRA1A SOX15 CDYL TSSK2 MRPL22
NLN RERE FUT6 TUBA3E RPL39L KDM3A ZBTB17 ANP32A BTRC CCAR1 NCSTN ARNT RIC1 HSD17B3 VAMP4 DEPDC1 CHMP1A GLUD1 USP17L2 EFCAB13 COX10 CHST14 TMEM33 SMYD2 RSL1D1
FBXO8 SRPK2 SMAD4 USP28 MRTFA SEC11A S100A11 DHRS9 MRPL47 NOP10 SOD2 JSRP1 TMC2 TOR1A POLN CALHM1 NR1I2 UBE2A KLHL12 CHCHD5 ELL3 ANXA7 SLC25A12 NDUFAF3 POLD1
BIRC2 USP33 MPG CSPG4 POMC GAL3ST3 UBE2C LRRK2 ALDOB SECISBP2 DNAJC19 CBX8 DHX8 CEP131 PSMF1 ARMC10 CYBB RYR1 MAP2K3 TMCO1 RNF169 AKIP1 ST6GAL2 ABHD14B NRM
NOL9 CYP2A6 AP2A1 IARS1 NUP42 GCHFR YWHAG ATXN7 RBM45 SLC26A7 COPE MRPL40 COL6A3 MRPL16 E2F5 CCNL1 EID2 RNF24 ACTR2 WIPI2 ZNF470 RAB11A LOC100996750 NDC80 IQSEC1
SPPL2B HARBI1 VDAC2 RIC3 RAD54L KRT33A SART1 SLC25A20 GTF2H4 MCL1 NFE2L1 BMAL2 PROS1 KRTAP23-1 HLA-DQB1 TEKT5 NOA1 REPIN1 DNAH7 H2AC25 LRPAP1 ELK1 CPS1 MAZ SPHK2
CARM1 CAV1 BRAP ZMAT3 BCKDHA PTPN6 SLC35A4 KATNAL1 SEPTIN1 ARHGAP4 NR1I3 GABPA AFTPH ACTN1 EHD2 PRDM14 KRTAP9-8 H2BC21 NSFL1C ATXN1L WARS2 SNRPF EIF6 KIF6 ARG2
MTMR2 GRPEL1 KBTBD8 MYO18A KRTAP19-2 MGST1 CACNG3 EHMT2 POLR2B DYNLL2 SFXN4 REEP3 FKBP4 OBSL1 RAC2 TBPL1 UTP25 LEMD2 PRKACB SF3B5 CIAO1 TNFSF13 EXOSC4 PAFAH1B1 TFDP1
MAPKAPK2 NGF ACP3 MCRS1 COPZ2 TPPP UGT1A1 SPTBN4 CAPN14 SLC17A7 TBL2 TAF10 HRC NEFL PIGA UBTF SLC35C1 DIAPH1 GNPTAB DST RCN1 CMPK2 COG4 PTP4A1 PEX14
CLIC4 FAM161A WDFY3 RPS6KA4 MAPRE3 CHCHD10 DLGAP2 PTCH1 RAB9A MSH2 NIFK ELAC2 WBP2 MRPL34 WBP4 GCNT7 GTF2H5 RAB11FIP3 MYO10 DDB2 ELOVL3 CHST2 PLA2G3 H2BC11 HAUS1
SMARCC2 CYTH2 POLR3K PRDX1 HIRIP3 CXXC1 ERLIN2 MAP6 CNN2 SKP2 PHF19 SPTB RNGTT GTF3C5 HMGA1 SCRT2 KRTAP10-1 GSAP ENPEP SGO1 MLXIPL CETN1 ZNF326 TTC21B DIDO1
KIF1B NEDD9 COL7A1 MIDEAS ORMDL2 H2BC13 HELZ2 CDK4 LCK STIM1 VPS45 POLR1G CDC16 NUP50 SYT5 PKP1 MBTPS1 GJC1 AP5S1 ANXA11 KRTAP10-6 SQSTM1 CCNA1 AKAP8L SS18
PTGES3 NCAPH2 UBXN8 KAT5 CGRRF1 FANCI FOXO3 NEFM PLK4 NDUFS5 CXXC5 PLCB1 ISCU GALC USF1 GFAP PGAP6 ARID3B STX1A F10 PAX8 PDLIM2 POC1B-GALNT4 TUBB4B CDKL5
UBP1 GRSF1 UBE2D2 CLINT1 CRHR1 PPP1R9A LMF1 RAB3GAP1 STAR MAK MBIP SLC25A32 SRGN DCTN1 KRT71 TRAPPC10 TMSB4X GRHPR RBM38 EMC3 ZBTB34 PCBP2 VPS4B TPGS2 TAL1
AFF3 MTFP1 ABRAXAS2 NOS1 SRSF10 HCK ZFTRAF1 PPP1R10 FURIN TTI2 SNAPIN DHRS7B AFF1 TRAPPC8 COPS8 RHBDF1 KRT6B DYNLT3 SUPT20H ATP5PB ISL1 SYNJ2BP WNT6 PBRM1 DHRS1
TP53 AKAP11 MYO5B NCF2 ACOT7 PSMB2 RMDN2 SAMM50 UNC119 EGR1 SNW1 ZC3H12A TBCA ELMOD1 YIF1A TADA2B CBX4 RASSF10 AP1M2 HEXIM2 TEAD2 MEFV PDK1 WDR55 WDR35
LLGL2 H1-3 UGT1A4 CNST KCNA2 COL18A1 GIMAP5 NUDT9 POMGNT1 ALKBH7 KIZ NEU1 TAS2R16 COPS7B UGDH COPS7A KNSTRN KNTC1 UPF3B SAP30 ESYT1 KMT2D MRPS18A TCF7L2 SALL4
SERPING1 CLK2 EDC4 IRAK2 RRP15 XYLT1 NCOA1 TIA1 PPRC1 FH PSMD8 SYNC NR6A1 HSPA1L NPM2 FKBP3 DNMT3B GXYLT1 COX15 VPS33A VMP1 D2HGDH TADA1 CASZ1 SNX6
USP44 RAD9A SPI1 RAB2B DPY19L4 AP1S2 HNMT ATP8A1 CDC27 ALG13 SLC25A48 SIRT6 HDAC1 SYP MLH1 TRIM32 PLEKHA1 PLN BNIP2 CYP24A1 MRPS33 RAB40AL LARS2 AP1S1 SORT1
SNX9 H2AC20 DUSP18 INO80B MTX1 MAN1A2 ARVCF CEP170B GAS7 APP MYH11 MYH13 PLA2G4C GALNT16 TMBIM1 STARD13 TRMT10C HSCB CENPC SYT2 SATB1 CYP2R1 HELB ITGB3BP RALY
ZBTB16 COTL1 NEBL TOMM6 MX1 KRTAP25-1 USE1 PPARGC1B ZHX2 CRAT CEBPA DOCK1 NDST3 TBX15 ALG10 IDUA APBB1 MED16 PPP1R15A MAPKAP1 AKAP17A EIF4EBP1 ABCD3 NDUFB8 PDGFD
TOMM20L DNAJC14 GOSR2 SCOC SYPL1 EDF1 VPS28 TRIP10 DUSP10 TXNRD1 ASXL2 WNT7A PPP2R2A PXYLP1 CYS1 NECAB3 NFE2L2 PIAS1 PKP2 NCOR1 RAB6C GRIA1 TOMM5 OCIAD2 PELP1
STN1 SLC30A4 MVB12A SIRT4 CHD1L ATP5MK POLR2J CSTA PRPF40A TMEM109 STX6 LIMK1 CEP85 VPS33B SCYL2 SYT3 MLEC SALL1 ATXN7L3 TPGS1 SLC25A36 PTPDC1 COP1 CAMK2D C1GALT1
VDR AK6 NR4A3 TRPV4 SDC4 METTL17 CDCA7L H2AX PSMB3 TCP1 NMD3 WDR19 FGFR2 EMC4 TRPC7 OR2A4 HSD17B8 TRIOBP HUWE1 SLC25A35 CD1C SASS6 ATP1B4 MSR1 ACBD5
FLG DCAF12 NAA10 CYP8B1 PLK5 COL17A1 SCD RDH16 NDRG4 CCNQ SNRPC ZFPM2 ACAT1 DDX31 SNX20 MNAT1 EI24 TPM2 CEP162 ABCD1 SRP14 CSNK1D FAAP20 RHOT2 ATXN2
KDM4D EGLN2 ATP7A USP8 SLC35B3 ALG8 NPAS3 GAA ATXN1 ASPSCR1 MFSD12 RAB11FIP5 KPTN TNNC2 KRT80 KMT5A SMARCAL1 PLK1 MGST2 YEATS2 CRTC2 CLIC1 KIF5C ERMP1 MGAT4A
SPG21 FIGN CHMP1B ZNF174 LPIN3 PEG3 TIMM17B GTF2A1L ATP6V1E1 MIS18A MMS22L RP2 ADIRF SLC25A1 MAP7D2 MICOS10 SGMS1 MTA3 CMAS COPZ1 ICA1 DARS2 PTK2B CTTN SPIRE1
MPV17L2 DMGDH DTX2 PCSK7 ERN1 B4GALT6 CELF1 SLC9B2 SKP1 MARCHF11 HIF3A SERPINH1 TCF20 SLC35A5 GK SMARCA5 FAM110B DDX17 HAAO DYNC1LI2 DPP8 NDUFC1 GAL3ST1 MRPL54 PRKG2
KRTAP17-1 CPT1C PLEKHA7 TAF13 ATP6V0D2 BABAM2 TAB1 ETS1 DGKZ TENM1 RNF8 SHROOM2 NCOA5 SCAMP1 MRPS6 RANGRF ACBD3 NDUFC2-KCTD14 BAP1 AP1G2 KRT5 VCAN NDUFA8 SKA1 CYP7B1

Gene set: intracellular organelle part
A constituent part of an intracellular organelle, an organized structure of distinctive morphology and function, occurring within the cell. Includes constituent parts of the nucleus, mitochondria, plastids, vacuoles, vesicles, ribosomes and the cytoskeleton but excludes the plasma membrane. (Gene Ontology, GO_0044446)
Link: http://amigo.geneontology.org/amigo/term/GO:0044446
